# membrane (part 2 of 2)

Organism: Homo sapiens
Source: Harmonizome dataset LOCATE Predicted Protein Localization Annotations
Set type: cellular component
Association: protein-cellular component associations by sequence similarity to localization sequences
Measurement: association by computational motif search

Double layer of lipid molecules that encloses all cells, and, in eukaryotes, many organelles; may be a single or double lipid bilayer; also includes associated proteins. (Gene Ontology, GO_0016020)

Genes, continued:
TM6SF1, ATG16L1, MED12L, CLDND2, MTFR1L, SLC18A1, COL4A6, WDR38, SLC38A11, CALHM2, PABIR2, SPTLC3, ALKAL2, SLC12A8, BMP1, SLCO1B3, TMEM62, ZNF852, LOC150776, LINC00161, OR1S2, ABCC2, OLFM4, OR10G8, PTCHD1,
OR9Q2, SLC7A4, CHRFAM7A, GPER1, LOC645100, OR4C6, BCL2L12, CHCHD7, TBC1D29P, PIGU, MMEL1, LINC00029, TLCD3B, GZMA, CDH3, ATP1A1, COX20, DSG3, TRPM4, SURF4, ACRV1, LOC647070, SLC30A4, LOC644173, TAS2R16,
PIP4P2, PODXL, GPRC5C, SPNS3, TAS2R38, TMEM50B, LOC220729, MEP1A, AMHR2, FRRS1, OLFML3, CPZ, CEPT1, ADGRE5, HTR3A, DUOXA1, CHODL, RAPGEF5, WASH5P, SCN10A, FSCN3, SLC17A6, AGTR1, DLL4, SERINC3,
LDAF1, KHDC1, VWCE, KLRK1, XK, LDLR, JAG1, CD226, CNGB3, COLEC12, ABCG2, SENP3, ITGA1, LOC642515, LINC00938, TMPRSS11F, MIIP, GJB6, OR1K1, GIPR, HEG1, FAM106A, OR6B3, RYR1, KMT2E,
CLCNKA, KCNA6, SRRM2, PCDHGB3, PHF12, SPCS1, GPR26, TMEM25, VWA2, GABRA4, CERKL, TDP2, SLC12A6, NHLRC1, ATP8A2, HRH1, TRPC3, SEMA4B, CHST15, MRGPRD, CLCNKB, UPK1A, CATSPERD, SLC2A2, LGR4,
EPHA6, OR2T8, SLC52A2, CFHR5, TLL2, RPTOR, PRXL2B, LEMD2, TSPAN16, ADAM20P3, SLC38A9, TMEM14B, SMIM1, ALDH8A1, TMEM65, OR2M1P, OR8A1, THADA, CYP4A11, LINC00311, FCGR2B, OR52B2, TMEM202, GPR25, CD300C,
SLC5A5, PLSCR3, ANO9, KLB, HLA-C, PSME4, OR7D4, GJD4, OR10AG1, NPBWR1, NKAIN2, OR2L5, C9orf57, FCER2, UCKL1, OR52A5, SLC6A8, TAS2R41, B9D2, OPN4, SLITRK6, CASR, OR11H12, PCDH7, SLC35B4,
AQP9, NTSR1, TNFSF13, SLC68A1, BDNF, SLC25A37, HSPBAP1, CNR1, ACOX2, MYORG, HTR3D, SEC61B, KCNK18, CLCN4, SLC35A3, NXPH4, KCNJ16, MAG, TSPAN18, DRD2, ADRA1B, SLC35F4, GDPD4, OR2B3, KDR,
ASTL, TMPRSS11E, BACE1, ADGRE3, SLC8B1, P2RX7, TBC1D32, OR4F21, HIKESHI, CACNG5, OR1L8, ATP10A, MBOAT2, LYPD6B, OTOP2, SUSD2, TMEM82, OR10K2, SPATA8, TMEM141, PXT1, OR4K14, ILRUN, SLITRK1, MLST8,
MIR4500HG, IGSF5, OR2T10, MAGT1, SSTR1, GUCY2F, OGFOD2, SIRPD, LOC254028, TM4SF20, SLC9B1P2, OR56A5, KCNK1, SLC44A3, OR2AE1, ACVR1C, PCDH17, MTNR1A, NOX4, TCTN1, IPO13, ASGR1, TRAF2, PTPRO, BMPR2,
UBR3, PCDHGA1, HOXA1, ST6GALNAC4, SLC5A2, PCDHGA12, PCNX1, TNFSF9, ZBTB7C-AS2, RHO, HAVCR2, IGSF1, A1BG, P2RY2, UFSP1, SLC15A2, BNIPL, ENPP2, GPR37, OR6C68, PTGFR, CACNA2D3, VWF, TAS2R19, CACHD1,
SLC7A10, SLC44A5, OR6T1, OR8I2, NR2F1-AS1, C1QTNF5, TMEM86A, PAQR4, IL20RB, GRIA1, PGA3, CHRNA1, DCHS1, CADM1, TNFRSF9, CA11, BTBD9, OLFM3, IFNAR2, EPHA7, CELA1, TMEM18, OR51Q1, OR2AK2, ISM2,
GRIN3B, OSBPL1A, MBTPS2, S1PR3, MAL, SFTPD, SLC35G4, CDH18, SLC13A4, NPIPA3, LOC339862, TAS2R43, OR10H1, C1orf159, SLC10A1, ZNG1A, ITGB2, PLXDC1, GABRR2, LOC400511, OR52N1, TAS1R2, TAS2R50, TAAR8, HS2ST1,
ELAPOR1, ABCA9, FREM1, PMEL, SHISAL2A, OR4G11P, TMEM267, GRID1, CLPTM1, OR11L1, CD36, TRPM1, TMEM255A, CLDN2, CRYBA2, HIPK2, PGGT1B, OR51G2, TRPV1, RNF26, ICAM5, SLC7A7, PEX7, TLR2, RANBP17,
CECR7, CD209, OPRD1, TNF, DRD4, TBL3, SLC6A20, UNC5A, FAABTP, NPIPA2, OR5M8, NFE2L2, ATP6V0E1, MBOAT7, OR7A5, CD3G, SYNPR, HECTD4, OR6B2, KIRREL1, OR5B3, EPHA10, PLSCR4, PTGER2, GGT5,
CDHR3, CHRNB4, ALG6, OR10J1, OR51J1, NIPAL1, TENM4, SORL1, TTYH1, POLR1B, FCGR1A, LINC00216, TPSB2, AOPEP, TNFRSF10D, AQP7, MPZL3, SLC33A2, ERAP2, SIGLEC8, DEFB107A, PCDHGB6, KRTAP8-1, ZDHHC19, MAN2A1,
TMEM47, CLDN6, ADAM11, CLEC9A, HIF3A, OR10S1, FOXP4, E2F6, CLEC4G, KLRB1, RHBG, NOL4L, AUP1, SLC29A3, SLC2A9, FADS3, GEMIN4, TMEM230, ABCC4, CYSLTR2, OR4D1, TSC2, PLA2G2C, LOC440981, TBC1D20,
ALG10B, TMEM144, KCNJ11, HIGD2B, TBX19, FOXK2, ZDHHC7, RYR2, SEMA4A, NEURL1, SLC36A4, GRIA2, BTN3A2, ATP4B, GJB2, CD33, CDH23, SLC17A8, PSG11, POMT1, IKBKB, SLC25A51P1, NEGR1, SPPL2C, PTCHD3,
NLGN4X, OR2M4, ANK2, CA14, ATP2B3, RPL10AP8, SLC5A10, TFR2, LOC646865, HFE, DAGLB, ATP8B3, SGPP1, ANKAR, PTPRF, RHBDF2, PAOX, SLC35F6, NPY6RP, ADRA1A, PLP2, TMEM200B, LINGO1, KCNQ5, FADS1,
ABCA5, GK5, ELOVL4, SLC17A4, SLC47A1, SLC44A4, TRPC6, ROMO1, CLCN1, ICOSLG, CCR9, CNTNAP3, OR5A1, RAD52, MUC1, TAS1R1, RABAC1, CSF3R, TSPAN6, SLC35F1, P2RX2, GABRA6, SSH2, RHCE, ACKR3,
TM9SF3, SLC6A4, TREM2, MRC2, TRPV5, ENG, KCNF1, OR13C2, PGLYRP3, GPR156, PARG, HTR1E, TMEM217, GRIA3, FITM2, ADGRL2, LRRC8C, P2RX3, OR1L4, SEMA3G, HHAT, SLC35E2A, HTRA3, SLC26A6, TMEM100,
KCTD14, HACD4, CD200R1L, CLRN1, SLC25A42, CEACAM3, OR51G1, OR2T3, BDKRB1, CCR7, DEFB129, AVPR2, TLE4, SLC46A1, SLC20A2, HYAL1, PSMD5, FBXL16, DOLPP1, CDCP2, DYNC2I2, SNHG29, LPAR5, OR51F1, GABRQ,
ACVRL1, OR1E1, G6PC3, PTPRB, CD53, AGER, SLC2A8, NIPA2, PCDHAC2, CD40LG, SLC39A8, OR5J2, CYP2W1, RAMP1, OR51H1, CHRNA10, FREM2, SLC30A8, DCST1, APLP2, MCHR1, B3GALNT1, MC5R, DPY19L3, CDC14C,
BTNL3, PAX4, TMEM86B, OC90, PAQR3, KCNT2, TTTY9A, OR11H1, OR2F2, CDIPT, SND1-IT1, ICAM4, PLSCR2, SPPL2B, WDR31, IL1R1, PKD1, OIP5, VCAM1, FAM168B, CLEC7A, KCNT1, DPY19L4, CACNA1S, SLC14A2,
KCNK12, SLC1A2, FCRL2, FAM222B, ABCA4, OR5A2, FAM86C2P, SUPT3H, SV2B, IGFBP7-AS1, HRH2, TMPRSS11A, CSPG4P2Y, SLC39A1, CACNG4, DCAF4L2, KLK2, RXRG, SLC28A2, LINGO4, OR10Z1, OR7A17, GPR141, ADGRG3, PGAP6,
P2RY4, OPRL1, CTC1, NDC1, SLC17A2, FBXW12, IL5RA, CRTAM, OLFM1, CD38, SGSM2, OR9G1, MTCH1, FXYD5, ECE1, PHAF1, TMEM191C, IER3IP1, DDHD1, LOC644450, CD47, TAAR2, DDC, SLC7A14, MS4A6E,
C3orf36, CDH19, LOC645354, KCNA10, OR51I2, SLC12A7, GPR139, HTR6, SHKBP1, KCNE4, SEMA6A, OR6C65, HTR3C, IQCF3, BOC, SIGLEC6, ADGRF5, UPK2, PNPLA2, TRPM6, FXYD6-FXYD2, NPHP4, PCDHB15, FMOD, OR5M3,
CD82, CHRNA3, OR2V2, CLDN10, ADGRG6, TRAM1L1, CEACAM8, GPR65, OR4N2, TMEM163, AQP4, ENPP3, SLC75A1, FAT1, OR4M2, KRTAP13-1, TMPRSS9, PRPH2, IL40, PDXDC2P-NPIPB14P, TAS1R3, SLC67A2, ANAPC7, PODN, RNF19A,
DPH1, C1RL, TRHR, SERINC1, ATP5MC1P3, SLC10A6, TM4SF18, KCNB2, PTGDR2, EPHB4, OR51A2, ROPN1B, GRINA, SCTR, XKR4, ADCY7, SLC22A15, RNF151, SLC24A4, CTXN3, TMEM26, MAS1L, TMEM59, SLC22A9, ADAM32,
TRPV3, BMPR1B, GPR107, VAMP5, OR5K2, HEPH, GTSCR1, CLDN14, GNB4, NCR3, RHCG, SAMD8, DRD5P1, LRRC24, MAP3K8, GLP2R, ULK4, TSPAN5, INSIG2, OR2C1, CNOT9, ADAM21, PRAMEF10, OR52E8, LHFPL5,
LOC650293, LCT, ATP8B4, COG8, SERHL2, AMIGO3, ABCA10, GNB1, GPR37L1, OR11H2, VMA21, DPP9, TGFBR3, ADGRF1, OR10R2, FGFR3, REG1B, MAP2K5, OR10K1, SLC35A5, ACVR1, TMEM201, GPR22, TMEM53, TMPRSS6,
OR8B2, GABRP, GGTLC2, TAS2R3, WDR87, LAPTM4B, COLEC10, NECTIN3, PIGO, LBH, OR4C13, MFSD2A, RNF133, SCNN1D, ABCC13, MOGAT3, PRSS55, POLR1H, SLC22A7, TAS2R60, MLC1, TMEM151A, TMEM181, LY6G5B, LTB4R,
FAP, CLDN17, SLC24A5, SLC9A6, WLS, KCNA5, ERMAP, KIR2DL4, OR5D18, LHCGR, RNF170, AASDH, ROBO3, GABRR1, GPR20, EPHA5, DHRS4L2, BCAM, OR7C2, FGFR1, SLC6A3, CYP3A43, LHFPL2, ZDHHC9, SLC35E1,
OR7C1, MMD2, ZYG11B, TMCC2, KCTD1, IRAK3, GCNT2P1, SFTA2, TM9SF2, SLC8A3, SGMS2, ATP4A, KEL, ADORA2A, OR1L3, TDRD10, KCNJ4, MS4A7, TTTY13, SEMA6D, MRGPRE, NBEAL2, SLC16A1, PKDCC, FSTL4,
ATP1A3, SLC22A10, PKMYT1, CCNJ, MS4A4E, PCDHB13, THOC3, BTNL2, OR10H2, SLC7A6, OR8D4, DRD1, OR13G1, STK36, MAL2, LRRC52, AAAS, C3orf52, P2RX5, AIG1, APBB3, ZNF818P, SLC17A1, LOC440742, PLSCR5,
TMEM174, COL6A1, MTND5P10, HAVCR1, CELSR1, MAU2, EMP3, ZER1, TRIM68, OR4K5, GRIN1, SLC44A2, RBPJL, ARPC1A, IL7R, WBP2NL, SLC10A4, TMEM41B, TMEM44, LOC391765, VASN, SIGLEC11, LRFN1, OR10C1, SLC17A7,
ACE, FNDC9, P2RY6, PEMT, FOSL2, CMTM8, SRD5A3, PPP6R2, GJB1, KCNK5, PRRT2, ATP2C2, NEK7, SLC16A10, SLC43A3, ECEL1, DUOX2, SLC66A2, SCNN1G, KCNG3, ADCYAP1R1, SSU72, SERINC4, CCR8, CA5BP1,
SLC35G1, ASIC4, FZD2, FNDC3A, ANTKMT, GARIN6, SLC7A5, ATP13A4, CYP1B1, INSR, WDR77, TAS2R4, DNER, SLC4A8, GPR27, MS4A2, TMEM212, HCG27, DEGS2, CHRM5, PLPPR3, OR1L1, TMEM54, CNTNAP5, OR8K1,
BIRC5, PNPLA5, SLC66A1, SERGEF, YEATS2, LINC02912, KCNK9, OR10J5, ANTXR1, EMP2, SLC16A12, ITGA9, HHLA2, SLC29A2, FZD7, GPRC5B, PRAMEF25, CLN6, CASD1, NEIL1, GPR148, SLC7A1, TMEM196, MSANTD3-TMEFF1, CLDN19,
MIR7-3HG, CCDC163, ATP7B, KCNK16, CELSR3, SLC46A3, BAGE3, SLC13A3, CNRIP1, TMBIM1, GPR52, DEFB131A, FAM86B3P, ATP9B, SCAPER, LOC399715, CD8A, GBE1, SCD5, NDUFV1-DT, CXCR4, OR6F1, SLC1A6, CD80, ITGA3,
MAMDC2, PRAMEF17, KCNH6, SLAMF7, CNPPD1, INTS6L, MYADML2, GJA5, OR2Y1, RBMY1GP, ERVW-1, ZBTB12, PGRMC2, TMEM170A, TM6SF2, NINJ1, OR4K13, SFT2D3, PANX1, XKR6, LRRTM3, DEGS1, SLC5A9, QNG1, GNPTAB,
INSRR, SCART1, PCDHA5, PCDHB11, SLC1A5, IFITM3P2, ACTL8, OR4X2, NELL2, AQP6, TSPAN8, CMTM5, GPR151, HUWE1, OR10X1, SEC61G, TMEM116, PVR, PTGES, SLCO1B1, MCHR2, PCDHA6, ANKRD54, SLAMF6, SLC5A11,
RNF19B, ADGRF4, ASB6, TMEM184A, PTCH2, TAAR1, ADGRG2, RCE1, ZDHHC14, GYPB, HLA-DMA, GLRA1, OR4F16, DCBLD2, SLC7A2, VAC14, SLC2A6, PGAP3, SLC22A14, HEATR5A, CLDN22, XKR3, TM4SF1, VKORC1L1, TM2D1,
CNR2, CALCR, CD79B, GPRC5D, TNFSF12-TNFSF13, OR51F2, ERAP1, APOBEC3D, CERS1, FZD3, PCDHAC1, OR11A1, OR2T4, USP9Y, TMEM222, OR5I1, FAM182A, SLC26A4, ANO2, TMEM120A, MFGE8, TRPC7, CLDN8, ATP13A2, ACKR4,
CATSPER4, OR13H1, MARVELD1, OR2G6, SLC35E4, LINC00324, MRC1, CYBB, OR2S2, DCHS2, LIPT2, VN1R5, CNGB1, IGF1R, PSEN1, VAMP7, TPCN2, EMP1, SCN1B, SLC22A13, SLC3A1, GPR173, MMP19, OR52E4, BBS10,
NRP2, OR8J3, SCAP, TMEM14C, PODXL2, DYNAP, TMEM214, UCK1, DCBLD1, CLDN7, MUC17, SFXN4, PRAMENP, SUSD1, LINC00596, MCAM, ALG10, DENND4B, ELOVL7, COX10, TMEM198, MOCS3, SLC5A8, ITGA7, ETV2,
PCDHGA9, GP1BA, MSH2-OT1, F2RL3, CAPN8, KCNRG, SLC12A4, GPBAR1, DUSP13B, OR1D5, LOC643201, PRR21, P2RY1, ITGB6, OR10P1, SELE, MEI1, EPS15P1, LRRC37A5P, CLN3, SPRYD7, TINCR, MFSD11, SLC26A10P, SLC2A1,
SLC26A7, TLDC2, GPR19, MSTO1, GJD3, COLQ, GRIK1, TBX3, CDH5, CD276, GRIN2B, GNB1L, SSU72L1, SLC35F3, AMZ2, OR1J1, CD4, TMEM184B, GCAT, UBR1, FAM131A, BET1L, LHFPL7, TMEM208, SDAD1,
SH3TC2, TM4SF4, CALHM1, SLC23A1, RETREG3, ITGB1, SERINC2, ZDHHC11, ANO1, FADS2, FFAR1, HYAL2, VIPR1, OR10J3, KCTD21, OR2A25, SLC32A1, FBXO11, ZNF695, C1orf74, MGST1, INIP, TMEM151B, OR51A7, GPR171,
OR8D2, RAD1, EFNA1, IFI6, SLC47A2, TREML2, SVEP1, CMTM4, TAS2R46, GPR21, KCNJ8, SLC2A3, OR6Y1, KIRREL2, MUC3B, NUTM2F, GJA1, PKHD1L1, MOSMO, CDH11, SLC19A1, KCNG1, JAML, PIGH, SIGLEC10,
OR5K3, ABCC6, CACNG6, GLRA3, ASTE1, TYRP1, DLGAP1-AS1, SLC10A3, CDHR2, TRDMT1, PDE4B, F12, BBS12, EXOSC1, CD302, TSPAN3, OR13C4, TNFSF4, PRPF40B, SLC23A3, TMEM31, PCDHA12, CACNA2D4, ELOVL3, TUBA1C,
PCDHGB2, CA5B, RNFT2, OR1Q1, GPR119, NLRC5, PKD1L3, PLPP1, ORMDL3, RETSAT, ADGRG5, PGBD5, COL22A1, MTNR1B, PXDN, GPNMB, OR2T12, DUBR, DLL3, RHBDD2, SEZ6L2, CLN8, OR52R1, PCDHA11, LRRTM4,
HAUS5, ITGA6, PCDHGC3, PAMR1, OR14I1, TMEM182, HTR2A, GBA3, TMEM147, IDI2-AS1, GPR143, ADGRA3, OR8B8, RIMKLA, TMEM268, FANCD2OS, MCOLN2, GPR183, KCNQ4, ATP2A2, XKR9, LYST, ITGB3, STEAP3, OR6B1,
ZNF682, HACD3, SLC18B1, OSTCP2, DNPEP, FLVCR1, TTLL3, PRSS45P, MAVS, PLPPR4, TGFBR2, PTH2R, NEMP2, CD79A, SEMA3E, SCRG1, IL2RG, OR1J2, OR13F1, G6PC1, SSTR5, TNS4, MET, OR10V1, ALK,
TMEM236, UBR5, OR6C4, ATP5MC2, ECE2, PMS2P1, KCNC4, OR52L1, ABCC1, POPDC2, OR1A2, EFNA4, EPHA8, TSPAN33, CD163, EPCIP, OBSCN-AS1, TNFSF18, PLAC1, CD22, LYPLA2P1, ICAM3, SEMA6C, SCIMP, LTB4R2,
TRIO, TMEM91, TRAF5, NUP62, TSPAN31, ZMIZ1-AS1, ABCA2, OPN3, MLNR, F2RL1, PCDHGA8, RXFP3, SLC4A2, LENEP, MR1, LRRC37B, ADAM33, PGLYRP2, PROKR2, OR12D2, TMEM140, MFSD2B, SLC30A7, SLC4A5, SIGLEC1,
PLIN2, SLC31A1, FIRRM, SCN11A, SLC1A1, CDH7, STEAP4, TMEM232, RNF175, PTCH1, IL24, SLC45A4, SLC61A1, TANC2, OR5AU1, PHETA1, OR10A7, LRP12, PCDHB14, CELA3A, SLC35A4, ATP1B3, KCNK6, OXTR, GPR155,
LMBRD2, CDH22, SLC22A1, DNHD1, OR1N2, NKAIN1, MTHFD1L, OR2A7, KCNQ1, WDR97, GJC3, FAM124B, WIPI2, MME, ADAM18, CEACAM1, LRP5L, RHBDD1, ADIPOR2, NTRK3, ACE2, KIR2DS4, FFAR4, SHLD2, CLEC4A,
OR52B6, ACR, MMP26, KLK3, TPTE2, KCND3, TRIM51BP, EPGN, VIT, OR4D6, LOC728877, FLVCR2, TEX10, AGRN, OR56B1, PCDHGB7, PLXNC1, AWAT2, FSHR, ULBP3, DPY19L2, RAE1, KLHDC7A, MT1CP, GPR78,
CACNG2, DYM, LEPROT, CLEC12B, PTGIR, OR7E85P, KCNE2, ARL5C, RSPO3, TMPRSS13, SLC71A1, P2RY14, VIPR2, PIGP, RACK1, AJAP1, P2RY13, SLC16A2, SLC2A11, ILDR1, G2E3, TMEM225, CDH16, TM9SF1, SLC37A3,
GPR39, KCNE5, LRRN3, PRELP, SLC6A9, ADGRL4, HAS2, PRAMEF22, SCAMP4, ROM1, OR52M1, LINC00528, ADGRF2P, KLK15, SPMIP11, ANO7, OR10A3, GRIN2D, KIDINS220, GPR83, SLC41A1, KCNK7, SCN4A, GPHA2, LOC440895,
JKAMP, OR5K1, OLFML2A, KLHDC2, LIMS2, ITGAV, DUSP21, ADAM20, CYB561, NAALAD2, MCOLN1, OGG1, SLC9C1, OR2D2, TRPM8, OPRK1, TAP1, TAAR6, RHBDF1, TNFSF15, CD1E, SEMA4F, OR6K6, OR5M11, CMKLR1,
OR8B3, ULK1, NPIPB3, SLC4A1, OR2T27, ENPP7, NOX5, TAS2R1, KCNA3, TRPC4, ZP2, OR4D9, RHAG, OR4M1, KREMEN2, ITGAM, PLA2G4E, AQP1, XPO5, GPR142, CAV2, LOC642947, IL12RB2, NPR2, NOTCH2,
OR6M1, PLXNA4, PLPPR5, TMPRSS15, OR3A2, RPRM, FZD4, PRAMEF8, ABCG1, DOLK, KRTAP10-2, CLEC2D, PRSS12, ADCY6, SEMA3B, TENM2, CNTD1, GUCY2D, PCDHA13, OR52K2, PGGHG, TACR2, SLC60A1, OR5H2, PEDS1,
OR5M9, LINC02691, CYP19A1, VPS13C, OR6V1, KCNK15, GABBR2, UBE3D, OR10A6, CTSG, NISCH, SFT2D2, OR2M2, PRSS50, SLC35B2, ROS1, SLC6A18, MC1R, GPR161, LOC644335, LTB, ABHD13, SHMT1, TPTE2P1, DOCK11,
OR9K2, KCNH3, OR8J1, TRMT61A, DPH7, SIGLEC9, TMEM270, LRP6, ADGRB2, FPR3, SLC38A10, ADORA2B, ADGRV1, SLC2A3P2, CLDN11, EPHA3, OR51E2, ANAPC1, XPR1, CNTFR, CYBRD1, IGFL4, SLC38A8, COCH, ATP2C1,
ALKBH5, XKR8, CMTM3, NLRP11, OR6N2, KCNQ3, RCC2, TMBIM4, TMEM278, TMEM79, TMEM175, NUP43, IL27RA, OR2B6, PCED1A, OSTM1, LOC63930, GRM3, DISP3, CHRM3, KCNH1, CC2D2B, CNTNAP1, SLC2A13, PTCHD4,
CDCP1, SLC38A4, LOC283887, FADS6, TEX28P2, MTAP, ST8SIA5, FXYD4, PLPP2, SGCA, LINC02901, LOC391322, CHTF8, SLC50A1, SLC26A3, SLC38A3, KCNJ14, GYPA, TMEM145, ITGA2, NPC1L1, DAD1, OR2T6, VN1R2, PKD2,
SLC16A4, NCDN, PCOTH, LGALS9C, ABCC9, HIPK1, MIER1, KCND1, ROR2, ACOT9, SHLD2P3, PLP1, BTNL9, GPLD1, CDH15, IL1RAPL2, WDR7, CD8B, CERS5, OR2M7, SDHAP1, OR3A4P, ABHD17AP1, HRH4, PCDHB7,
SLC12A9, FBXO22, CMA1, HEATR1, EDNRA, ERGIC1, LDLRAD4, TMEM213, ELP5, ARHGEF10L, CCR3, MPHOSPH8, CHRNB2, KCNE3, CYB561A3, NMUR1, VSIG10, TMC3, DEFB104A, SRI, PCDHGA11, AACS, TLCD3A, P2RY8, ANO6,
CCNQP1, SDC4, SLC22A25, KCTD7, OR52H1, OR51L1, APLNR, POPDC3, ZSCAN32, OR51T1, ITGA8, PSG1, OR2T11, TFRC, SLC2A5, ADGRB3, OR1D2, TEX101, KCNC2, FNDC3B, GGTLC1, TREML3P, GHRHR, CTXN1, HLA-A,
SFRP5, EFNB1, MS4A4A, LINC00052, WDR27, DCAF7, TMEM150B, SGMS1, TRIM11, DGAT2, DNAAF19, SLC66A3, PTPRS, IQCF6, GPM6A, ABCC3, F13A1, KLRF1, PRSS1, VN1R17P, LINC01116, TRPC1, LINC01060, GPR137B, PSG10P,
EEF2KMT, CD274, SLC28A3, THY1, OR51B4, EFEMP1, SLC9A8, OR2C3, LPAR2, LOC339902, CFAP65, SLC2A10, PTPRD, ZMPSTE24, STEAP1, KLK7, PLPPR2, ARHGAP42, LRFN4, TRHDE, CFAP52, LTK, F11R, SIDT1, GXYLT1,
PLXNA3, LOC286238, PTPRC, CD86, RNF183, OVCH2, ELP6, CLEC10A, HLA-E, ATP2B1, OR14J1, TPO, TYR, GABRB2, ATP11B, CR1L, PON2, HTR1A, FANCA, SOAT2, BTN2A1, OCLN, UNC79, MS4A13, LINC00862,
OR4C16, DRAM1, TSPAN9, CDH4, PLXND1, SLC24A3, ADCY5, TSPAN14, ANKS6, GPR180, OSTC, KCNS1, OR5M10, TMEM273, ITGB7, TMC2, CACNA2D1, TNRC6C, OR8U3, C6orf136, ASB16, MICB, OR2B11, GNB2, ADAMTSL4,
CHD9, CLLU1, CNBD1, NTM, NRXN2, NMUR2, MX2, CXCR2, CDON, OR6P1, MUC16, FPR1, OR5AC2, SVOP, CACNA2D2, SLC45A3, OR6C75, ZP3, ACER3, DCST2, TMC6, OR8G1, EDNRB, KCNV1, CENPM,
ABCC8, OR1J4, CUBN, NEK6, ADAMTS12, PCDHB12, CFC1, LOC401296, OR52N2, NYX, OR4F17, TACR1, ADAMTS6, GNRHR, GRIK3, CD99P1, DDR1, CD9, ANKRD22, OR5W2, SLC24A1, MRTFA, MTURN, KAZN, CLEC1A,
DCDC2B, OR4F15, CCKBR, NDUFA5, SORCS3, ICAM1, ATG4B, LAMP2, LINC01560, SLCO6A1, TM4SF5, PCDHB8, PSG4, SERINC5, PTPRM, OR4S2, NCF1, CMTM1, LRRC41, OR56B4, CLEC4D, TAAR5, ADGRL1, PTPRU, GPR85,
KCNJ12, CALHM5, ITIH2, TUT7, CLDN16, OR51M1, NPSR1, WDR6, MAMDC4, MT1F, CNTNAP3B, INE1, DRD3, GPR101, FRY, SUPT20H, OR6K2, PCDHB3, MIR22HG, ATP2B2, OLFM2, LILRA4, LRRC3, SLCO2A1, OR52E2,
GCGR, GFRAL, CACNA1H, OR51D1, OR4N5, PKDREJ, OR4K15, IGSF11, ANKRD28, LOC646670, FPR2, FDFT1, LMBR1L, NYNRIN, ALG8, CDH8, SLC7A13, ERG28, RNF7, CERS6, OR2K2, SFT2D1, TNFSF8, KCNH4, FBXL13,
TMEM187, CD200, UMODL1, CCR1, PCNX2, FXYD3, EGFLAM, BRICD5, KCNB1, AOC1, S1PR4

Link: http://locate.imb.uq.edu.au/searchpages/HumanGO:0016020.shtml
